# esophagitis

Organism: Homo sapiens
Source: Rat Genome Database disease ontology annotations
Evidence codes: EXP inferred from experiment; IAGP association of genotype and phenotype; IEP expression pattern; ISO sequence orthology

INFLAMMATION, acute or chronic, of the ESOPHAGUS caused by BACTERIA, chemicals, or TRAUMA.

Genes annotated directly (19):
- AIRE (autoimmune regulator): IAGP from ClinVar PMID:25741868
- TNF (tumor necrosis factor): susceptibility, IAGP PMID:20811626
- BMP4 (bone morphogenetic protein 4): IEP PMID:17570215
- MIPEP (mitochondrial intermediate peptidase): IAGP from ClinVar PMID:25741868
- HCFC1 (host cell factor C1): IAGP from ClinVar PMID:28492532
- SLC12A2 (solute carrier family 12 member 2): IAGP from ClinVar PMID:25741868
- IL13 (interleukin 13): ISO PMID:20543112
- TRPV1 (transient receptor potential cation channel subfamily V member 1): EXP from CTD PMID:16091555
- ATRX (ATRX chromatin remodeler): IAGP from ClinVar PMID:18409179
- BRAF (B-Raf proto-oncogene, serine/threonine kinase): IAGP from ClinVar PMID:17551924
- MTOR (mechanistic target of rapamycin kinase): IAGP from ClinVar
- IL4R (interleukin 4 receptor): susceptibility, IAGP PMID:20811626
- SOD2 (superoxide dismutase 2): EXP from CTD PMID:11121210
- CHD8 (chromodomain helicase DNA binding protein 8): IAGP from ClinVar PMID:25741868
- SLC7A5 (solute carrier family 7 member 5): IEP PMID:28370814
- OBSL1 (obscurin like cytoskeletal adaptor 1): IAGP from ClinVar PMID:25741868
- PTGS2 (prostaglandin-endoperoxide synthase 2): IAGP PMID:20811626
- PGA5 (pepsinogen A5): EXP from CTD PMID:12928072
- CACNA1A (calcium voltage-gated channel subunit alpha1 A): IAGP from ClinVar PMID:26467025

Further genes annotated to more specific terms (27):
ABCG5 ANG ANKRD11 ANKRD27 CAPN14 CCL26 CCL5 CCR3 CD40LG CLDN3 CLDN4 CXCL8 CYP2C19 EGFR F11R IL5 MIR223 MIR29A PECAM1 PSMB9 PTGER2 PTGES TGFB1 TJP1 TSLP
VDR ZMYND11

Identifier: DOID:11963
Synonyms: acute esophagitis
Parent terms: is a esophageal disease
Child terms with annotated genes: eosinophilic esophagitis (14); peptic esophagitis (17)
